Organism: Mus musculus
Source: Mouse Genome Informatics, Mammalian Phenotype annotations of single-gene genotypes
Further genes annotated only to more specific terms: 1124

Genes whose perturbation gives this phenotype (26):
- Adam17 (a disintegrin and metallopeptidase domain 17): Adam17<woe>/Adam17<woe> PMID:20194968
- Arih1 (ariadne RBR E3 ubiquitin protein ligase 1): ari/ari PMID:21769484
- Bmp4 (bone morphogenetic protein 4): Bmp4<tm1Blh>/Bmp4<+> PMID:11722794
- Chuk (conserved helix-loop-helix ubiquitous kinase): Chuk<tm1Mka>/Chuk<tm1Mka> PMID:11053261
- Col2a1 (collagen, type II, alpha 1): Col2a1<tm1Prc>/Col2a1<+> PMID:16546167
- eyl2: eyl2/eyl2 PMID:16332269
- Foxc1 (forkhead box C1): Foxc1<tm1Blh>/Foxc1<+> PMID:10767326; Foxc1<ch>/Foxc1<+> PMID:10767326
- Foxe3 (forkhead box E3): Foxe3<dyl>/Foxe3<+> PMID:17064680; Foxe3<tm1Pca>/Foxe3<+> PMID:17064680
- Foxf2 (forkhead box F2): Foxf2<W174R>/Foxf2<+> PMID:22022403
- Frem2 (Fras1 related extracellular matrix protein 2): Frem2<em1Hali>/Frem2<em2Hali> PMID:30802441
- Ftx (Ftx transcript, Xist regulator, non-protein coding): Ftx<tm1.1Oka>/Ftx<tm1.1Oka> PMID:30237402
- Gas1 (growth arrest specific 1): Gas1<tm1Fan>/Gas1<tm1Fan> PMID:11456441
- Hesx1 (homeobox gene expressed in ES cells): Hesx1<tm1(cre)Jpmb>/Hesx1<tm1(cre)Jpmb> PMID:22007134; Hesx1<tm1(cre)Jpmb>/Hesx1<tm1Icar> PMID:22007134
- Ints15 (integrator complex subunit 15): Ints15<em2Takas>/Ints15<+> PMID:36851842
- Lgr4 (leucine-rich repeat-containing G protein-coupled receptor 4): Lgr4<Gt(LST020)Byg>/Lgr4<Gt(LST020)Byg> PMID:18424556
- Lmx1b (LIM homeobox transcription factor 1 beta): Lmx1b<tm1Rjo>/Lmx1b<tm1Rjo> PMID:10660670
- Mab21l1 (mab-21-like 1): Mab21l1<tm1Nao>/Mab21l1<tm1Nao> PMID:12642482; Mab21l1<em1Drf>/Mab21l1<em1Drf> PMID:36413568
- Nectin1 (nectin cell adhesion molecule 1): Nectin1<tm1Ytk>/Nectin1<tm1Ytk> PMID:15728677
- Nectin3 (nectin cell adhesion molecule 3): Nectin3<tm1Ytk>/Nectin3<tm1Ytk> PMID:15728677; Nectin3<tm1Ytk>/Nectin3<tm1Ytk> PMID:21769484
- Otx2 (orthodenticle homeobox 2): Otx2<tm1Sia>/Otx2<+> PMID:7590242
- Pax6 (paired box 6): Pax6<Sey>/Pax6<+> PMID:11481423
- Pitx3 (paired-like homeodomain transcription factor 3): Pitx3<ak>/Pitx3<ak> PMID:4970465
- Pxdn (peroxidasin): Pxdn<mhdakta048>/Pxdn<mhdakta048> PMID:24895407
- Src (src proto-oncogene, non-receptor tyrosine kinase): Src<tm1Sor>/Src<tm1Sor> PMID:1997203
- Stk35 (serine/threonine kinase 35): Stk35<tm1Kll>/Stk35<tm1Kll> PMID:29970477
- Tgfa (transforming growth factor alpha): Tgfa<tm1Unc>/Tgfa<tm1Unc> PMID:8477445

Phenotype: abnormal anterior eye segment morphology
any structural anomaly of any of the parts of the eye that lie in front of, or ventral to, the lens (inclusive)
Identifier: MP:0005193
Synonyms: abnormal anterior segment morphology
Parent terms: is a abnormal eye morphology
Child terms with annotated genes: abnormal lens morphology (726); abnormal conjunctiva morphology (12); abnormal cornea morphology (384); abnormal anterior uvea morphology (215); abnormal eye anterior chamber morphology (79); abnormal eye posterior chamber morphology (19); abnormal conjunctival sac morphology (2); abnormal tear film morphology (3); abnormal cilary zonule morphology (2)
